positive regulation of cell development (GO:0010720)
Caenorhabditis elegans, WormEnrichr library GO Biological Process GeneRIF

Set type: genes linked to the term through PubMed papers that mention both

Genes (40):
- age-1 (Phosphatidylinositol 3-kinase age-1)
- asm-3 (Putative sphingomyelin phosphodiesterase asm-3;Sphingomyelin phosphodiesterase)
- blmp-1 (B lymphocyte-induced maturation protein 1 homolog)
- catp-6 (Cation-transporting ATPase 13A3;Cation-transporting P-type ATPase N-terminal domain-containing protein;putative cation-transporting ATPase catp-6)
- cdc-25.1 (M-phase inducer phosphatase cdc-25.1)
- cdk-9 (putative cyclin-dependent kinase 9)
- ced-3 (Cell death protein 3 subunit p17)
- ced-4 (Cell death protein 4)
- ced-9 (Apoptosis regulator ced-9)
- daf-2 (Insulin-like receptor subunit beta;Protein kinase domain-containing protein;receptor protein-tyrosine kinase)
- dapk-1 (Death-associated protein kinase dapk-1;non-specific serine/threonine protein kinase)
- dre-1 (F-box domain-containing protein;F-box protein dre-1)
- dsh-2 (DiSHevelled related)
- egl-1 (Programmed cell death activator egl-1)
- egl-5 (Homeobox protein egl-5)
- elt-2 (Transcription factor elt-2)
- elt-6 (Transcription factor elt-6)
- elt-7 (Transcription factor elt-7)
- ins-18 (INSulin related)
- lin-26 (Transcription factor lin-26)
- lin-28 (Protein lin-28)
- lin-39 (Homeobox protein lin-39)
- lst-4 (PX domain-containing protein;Sorting nexin lst-4)
- med-1 (GATA-type domain-containing protein)
- med-2 (GATA-type domain-containing protein)
- mig-5 (Segment polarity protein dishevelled homolog mig-5)
- pinn-1 (Peptidyl-prolyl cis-trans isomerase)
- pph-6 (Serine/threonine-protein phosphatase 6 catalytic subunit)
- pros-1 (Homeobox protein prospero homolog 1)
- rsks-1 (Ribosomal protein S6 kinase beta)
- sop-2 (Polycomb protein sop-2;SAM domain-containing protein)
- syd-1 (Rho GTPase-activating protein syd-1)
- syd-2 (Liprin-alpha)
- sydn-1 (Synaptic defective enhancer 1)
- tom-1 (Lethal giant larvae homologue 2 domain-containing protein;V-SNARE coiled-coil homology domain-containing protein)
- unc-10 (Rab-3-interacting molecule unc-10)
- unc-13 (Phorbol ester/diacylglycerol-binding protein unc-13;Protein kinase C)
- unc-18 (Acetylcholine regulator unc-18)
- vab-3 (Paired box protein 6 homolog)
- vps-52 (Vacuolar protein sorting-associated protein 52 homolog)
